Organism: Homo sapiens
Source: MSigDB 2026.2.Hs, Human Phenotype Ontology

Members (14):
ARPC1B, DCLRE1C, DEF6, ELANE, HMOX1, NCF2, PLCG1, RAC2, RAG1, RAG2, RASGRP1, SLC29A3, TNFRSF1A, TRAF3

Gene set: HP_CERVICAL_LYMPHADENOPATHY
Cervical lymphadenopathy. Enlarged lymph nodes in the neck. []
Exact source: HP:0025289
